Barraquer-Simons syndrome
Homo sapiens, Enrichr library Rare Diseases AutoRIF ARCHS4 Predictions

Set type: genes associated with a disease
Resource: https://amp.pharm.mssm.edu/geneshot/

Genes (200):
ABL1, ABLIM3, ACACB, ACADVL, ACO1, ACSS2, ACTN1, ACTN4, ADAM15, ADH1B, ADIPOQ, ADIPOR2, ADIRF, AGPAT2, AIFM2, AKT1, AKT1S1, ALDH4A1, ANKRD52, AOC3, AQP7, ASPH, ATAD3A, BAG6, BCAR1,
BLTP2, BOK, BSG, C14orf180, CALR, CAPN1, CAPN2, CAPNS1, CAV2, CAVIN1, CD151, CD248, CD81, CDC37, CDC42BPB, CDC42EP1, CEBPA, CENPB, CEP170B, CERS2, CHRDL1, CIDEA, CIDEC, CLMP, CLPTM1,
CLUH, CNOT12, CRTAP, CTNNA1, CYB5R3, DAG1, DGAT2, DVL1, ECM2, EHD2, EIF3B, EIF4G1, EPAS1, EPHX1, ERF, FABP4, FASN, FBLN2, FGFRL1, FLII, FLNA, FP325317.1, FZD4, G0S2, GALNT2,
GANAB, GCN1, GIPC1, GPAM, GPD1, GPIHBP1, GPX4, GSN, HDLBP, ICMT, INF2, INPPL1, INTS1, IRAK1, ITGA7, ITGB5, KIF1C, KIRREL1, LAMB2, LAMC1, LASP1, LEP, LGALS1, LGALS3BP, LIPE,
LMNA, LONP1, LPL, LRP1, LRP5, LRRC59, LZTS2, MAP3K6, MCAM, MGAT4B, MGLL, MLEC, MOGS, MXRA8, MYBBP1A, MYH9, MYO1C, MYOF, NACC1, NAGLU, NCLN, NDST1, NELFB, NFE2L1, NHERF2,
NIBAN2, NOMO1, NPR1, NUCB1, P4HB, PARVA, PC, PCOLCE2, PCYT2, PIEZO1, PKM, PLCB3, PLIN1, PLIN4, PLOD1, PLOD3, PLXNB2, PNPLA2, POFUT1, PRKCSH, PSMD3, PTBP1, PTPA, PXDC1, RAB1B,
RAD23B, RANGAP1, RETSAT, RHOC, RPS6KA4, RRAS, RRBP1, SAA1, SCAF1, SCD, SCRIB, SDF4, SEC61A1, SEMA3G, SERPINH1, SHC1, SLC12A4, SLC1A5, SLC25A1, SLC25A10, SLC2A4RG, SLC38A10, SLC39A7, SLC4A2, SMG5,
SNX33, STBD1, SURF4, SYDE1, SZRD1, TAOK2, TBC1D9B, THRSP, TMBIM1, TMEM214, TNFRSF12A, TNS2, TPD52L2, TRAF7, TRARG1, TRIM28, TSPAN4, TUBB6, U2AF2, UPF1, VARS1, VCP, WDR1, ZC3H7B, ZDHHC5
